Organism: Homo sapiens
Source: Harmonizome dataset GO Biological Process Annotations 2023
Set type: biological process
Association: gene-biological process associations from curated gene annotations
Measurement: association by literature curation

Genes (31):
- ACTN3 (actinin alpha 3)
- ADIPOQ (adiponectin, C1Q and collagen domain containing)
- AP2A1 (adaptor related protein complex 2 subunit alpha 1)
- C1QTNF12 (C1q and TNF related 12)
- C1QTNF3 (C1q and TNF related 3)
- CBFA2T3 (CBFA2/RUNX1 partner transcriptional co-repressor 3)
- CLK2 (CDC like kinase 2)
- CLTC (clathrin heavy chain)
- CRY1 (cryptochrome circadian regulator 1)
- EP300 (EP300 lysine acetyltransferase)
- ERFE (erythroferrone)
- FBP1 (fructose-bisphosphatase 1)
- FLCN (folliculin)
- GCK (glucokinase)
- GIT1 (GIT ArfGAP 1)
- GSK3A (glycogen synthase kinase 3 alpha)
- HDAC4 (histone deacetylase 4)
- INS (insulin)
- KAT2A (lysine acetyltransferase 2A)
- MST1 (macrophage stimulating 1)
- MTCL2 (microtubule crosslinking factor 2)
- NCOR1 (nuclear receptor corepressor 1)
- NUPR1 (nuclear protein 1, transcriptional regulator)
- PGPEP1 (pyroglutamyl-peptidase I)
- PLEK (pleckstrin)
- PPARA (peroxisome proliferator activated receptor alpha)
- SIK1 (salt inducible kinase 1)
- SIRT6 (sirtuin 6)
- TGFB1 (transforming growth factor beta 1)
- TIGAR (TP53 induced glycolysis regulatory phosphatase)
- USP7 (ubiquitin specific peptidase 7)

Set: negative regulation of carbohydrate metabolic process
Any process that stops, prevents, or reduces the frequency, rate or extent of the chemical reactions and pathways involving carbohydrate. (Gene Ontology, GO_0045912)
Link: http://amigo.geneontology.org/amigo/term/GO_0045912
